mRNA metabolic process
Mus musculus, miEAA, miRPathDB GO Biological process mature

microRNAs (9):
mmu-miR-135a-5p mmu-miR-7085-3p mmu-miR-511-5p mmu-miR-532-5p mmu-miR-33-5p mmu-miR-3080-3p mmu-miR-135b-5p mmu-miR-874-3p mmu-miR-100-3p
